Organism: Saccharomyces cerevisiae S288C
Source: Saccharomyces Genome Database phenotype annotations

Genes whose perturbation gives this phenotype (4):
- FKS1 (1,3-beta-D-glucan synthase): null, classical genetics, pronounced hypersensitivity to NPD2560 with an IC50 of 3.93 μg/ml compared to the BY4741 wt control  PMID:42233670
- KRE6 (beta-glucan synthesis-associated protein KRE6): null, classical genetics, slight hypersensitivity to NPD2560 with an IC50 of 7.59 μg/ml compared to the wt control of 10.32 μg PMID:42233670
- RHO1 (Rho family GTPase RHO1): conditional, classical genetics, increased sensitivity, and the most pronounced of the conditional rho1 mutants (rho1-1, rho1-2, rho1 PMID:42233670; null, heterozygous diploid, markedly increased sensitivity with an IC50 of 3.51 μg/ml compared to the wt diploid control at 8.15 PMID:42233670
- ROM2 (Rho family guanine nucleotide exchange factor ROM2): null, classical genetics, marked hypersensitivity to NPD2560 with an IC50 of 0.08 μg/ml compared to the wt control of 1.5 μg/m PMID:42233670

Phenotype: resistance to chemicals: decreased (NPD2560)
Parent terms: is a resistance to chemicals: decreased
